# rno-miR-499-3p

Organism: Rattus norvegicus
Source: miRDB v6.0
Method: targets predicted by MirTarget, scored from 50 to 100; a score above 80 is most likely real

Predicted targets, score 80 to 90 (36):
Sfrp1, Scrib, Lmnb2, Dbt, Omg, Bex2, Tent4b, Pls3, Aqp11, Hddc2, Kcnv1, Bcl11b, Tfap2b, Tdo2, Zmynd8, Zfand5, Gxylt1, Tceal8, Stim2, Brd1, Rap1gap2, Akap6, Map1b, Trib2, Tmeff1,
Nfe2l2, Ubfd1, Afdn, Son, Trappc11, Slc30a7, Dll1, Mpdz, Ube2d3, Scg2, Bzw1

Predicted targets, score 90 to 100 (22):
- Pum2 (pumilio RNA-binding family member 2)
- Vip (vasoactive intestinal peptide)
- Tenm3 (teneurin transmembrane protein 3)
- Ptpmt1 (protein tyrosine phosphatase, mitochondrial 1)
- Ythdf3 (YTH N6-methyladenosine RNA binding protein F3)
- Tcf7l2 (transcription factor 7 like 2)
- Lats2 (large tumor suppressor kinase 2)
- Gpm6a (glycoprotein m6a)
- Id3 (inhibitor of DNA binding 3)
- Tcea1 (transcription elongation factor A1)
- Zhx1 (zinc fingers and homeoboxes 1)
- Wasf1 (WASP family member 1)
- Ube2e3 (ubiquitin-conjugating enzyme E2E 3)
- Nrip1 (nuclear receptor interacting protein 1)
- Zic2 (Zic family zinc finger 2)
- Stx1b (syntaxin 1B)
- Pom121 (POM121 transmembrane nucleoporin)
- Elavl2 (ELAV like RNA binding protein 2)
- Kcnk1 (potassium two pore domain channel subfamily K member 1)
- Ndfip1 (Nedd4 family interacting protein 1)
- B4galt6 (beta-1,4-galactosyltransferase 6)
- Dtwd1 (DTW motif tRNA-uridine aminocarboxypropyltransferase 1)
